# DPH5

Organism: Homo sapiens
Source: miEAA, NPInter precursor

microRNAs (5):
- hsa-mir-6807
- hsa-mir-216b
- hsa-mir-30c-1
- hsa-mir-181c
- hsa-mir-206
